Gene list: Superior colliculus, motor related, intermediate gray layer
Species: Mus musculus
Database: Enrichr library Allen Brain Atlas
Set type: genes expressed above or below the brain average in a brain structure
Resource: http://www.brain-map.org/

Up-regulated or higher (301):
OR1L6, Slc25a43, Wwtr1, Ccdc17, Riiad1, Tst, Pdcd1, C1ORF53, OR1S1, Ddx4, Igfals, Dock11, Gldn, Bcl10, Tigd2, Edem3, Rwdd3, Or56a4, Cysltr2, Pkhd1, Il13ra2, Ccl25, Cidea, Bpifa3, Slc14a2,
Opn1sw, Gpr33, Lims2, Gjb6, Krt36, Rnase9, Oprd1, Klrg2, Mab21l1, Ovch2, Tnfrsf14, Rnase12, Zfpm2, Ugt3a1, Rnase11, Cyp7b1, Cxcl5, Pcdhgb7, Fcrl1, Or2b11, Pigl, Rptn, Rasl10a, Pcdh18, Csf2ra,
Tnc, Col1a1, Amhr2, Colec10, Ankrd44, Stx3, Tut4, C19ORF18, Hp, Noto, Rbpms, Pikfyve, Prc1, Ramp1, Slc7a11, Gata3, C1ORF106, Sla2, Abcc4, Myo15a, Mzt1, Prkag3, ZNF606, Rpl27, REG1B,
Tmtc4, Igsf6, Spo11, Rbm6, Crygd, Slc26a1, Tmprss3, Cxxc4, Hephl1, Vezf1, Samd11, Ghrh, Dydc1, Sycp3, Lrit1, Mthfd1, Nr0b1, Krt81, Otx2, Pfkfb1, Rnf111, Slc10a2, Wdr73, Kif15, SLCO1B3,
Ppie, Pde6c, CXORF66, Ttpa, Otop2, Ffar3, Ciita, Mpl, Dnajc5g, Cib1, Atp5mc1, ZNF558, Gc, C9ORF9, Mrc1, Zfp800, Tpd52l1, Agxt2, Kcnd1, ZNF778, Rfx6, Or1j1, Adra2b, CCDC169-SOHLH2, Ppp3r2,
Cdh5, Npnt, Or6s1, Scrt2, Or1b1, Heca, Lypd6b, Unc13d, Ripor3, Spag6, Ppara, Slc67a1, SLFN12L, Nrn1l, Trpv2, Kntc1, Or9a2, Btbd16, Tbx22, Gabrr2, Cachd1, Ildr1, Aloxe3, OR3A3, Id3,
Or13j1, Kcnu1, Pirb, Nrk, Slc6a20b, Ddo, Igsf3, Gys2, Gpr55, C2cd4c, Gabrr1, Tbc1d25, Myl9, ZNF726, Dsg4, Slc16a3, Cnmd, Col16a1, Nek8, Mettl15, Apln, Oplah, OR11A1, Chrna3, Pkib,
Tmbim4, Sox14, Slc6a13, Myo1h, Ttc36, Neurl2, Plac8l1, Dnaaf19, Prps1l1, Fam151b, Papln, Zfp689, Tyrp1, Irag1, Btn2a2, C2ORF61, Slco4c1, Sema6a, Mesp1, Aqp2, Nfkb2, ZNF205, Nudt13, Smpdl3b, Cop1,
Kcnd3, Slc6a12, Klf2, Atp7b, Sp1, Txndc8, Lct, Srd5a1, Neurod4, Morn2, Or11h6, Dpp4, Tmem52, Nlrp9b, Casp2, Rfx7, Lcn9, Spink1, Nova1, Hdx, Phldb2, Slc5a12, Actn2, Hoxb8, Pde3a,
Ube2e1, Krtap15-1, Tlcd2, Tph1, Rhbg, Slc2a9, Cplx3, Kif6, Or6n1, Chrna9, Gnat2, Tmem132c, Ppp1r27, Ephx3, Psd4, Nlrc5, Or14j1, Fxyd3, Spopl, Zfp467, Cdh19, Actbl2, Fam72a, Cfh, Prss41,
Prss45, Zkscan17, Trim55, Naglu, Pax3, Ms4a3, Aldoc, Ubqln2, Axin2, Ms4a8a, Fam162b, Spdef, Calcrl, Ly86, Cdh24, Adh4, Fbxl7, Ttll10, Bnc2, Rxrg, Gjd4, Angpt4, VN1R4, Cep57l1, Fcgrt,
Gpr179, Dpy19l2, Vtn, Zfp37, Pitx2, Or52d1, C11ORF88, Slc5a8, Egflam, Mmp28, Or4n5, Ankk1, Slc25a29, Nxt2, C10ORF107, ZNF616, Lef1, Mef2a, Lpxn, Tcf7l2, Tnfsf18, Slc2a2, ZNF566, Omp, Msr1,
Gstcd

Down-regulated or lower (300):
Tipin, Tbpl1, Cnot1, Dnaja4, Rps6kl1, Syt4, Aspdh, Lmo2, Dlx1, Tmem218, Zfp148, Dhrs11, Aurkb, Tusc2, Agfg2, Gls, Marco, Erlin2, Poc5, Stn1, Rpp21, Sh3bp5l, Vill, Dpf2, Nfil3,
Creb3l3, Nsd1, Ttll12, Vta1, Jaml, Homer2, Ift52, Ndst1, C19ORF47, Mapkap1, Gpr45, Poc1a, Wbp4, Apom, Slc41a3, Nfkbie, Armc8, Fabp5, Kifc1, Gng11, Thop1, Yap1, Bid, Pdgfa, Tmem9b,
Odf2l, Nucb2, MS4A6A, Hspa14, Mgat2, Cetn2, Tpp1, Nsun5, Trappc5, Igf2bp3, B3gnt8, Mrps12, Nphp4, Fem1a, Nudt21, Tbrg4, Polr3c, Manbal, Chmp1a, Ilkap, Rassf7, Mpnd, Oma1, Olfml2b, Spata7,
Spryd4, Fam149b, Haus8, Lcp1, Atf3, F2, Snrnp27, Rala, Dhx34, Chchd5, Mrpl27, Naa16, Kmt5c, Sptlc1, Paics, Nipsnap3a, Arid1a, Msl1, Mrps23, Mrps18b, Lmo7, Plbd1, Eif2b4, Fgd2, Csrnp2,
Gtf2h4, Dnd1, Ascc2, Vat1, Srbd1, Lman2l, Rnf121, Kcnk13, Rpp14, N4bp2l1, Nol11, Zfp750, Grin3b, Acads, Ankrd35, Tbxas1, Ccdc83, Nol3, Wnt4, Uck2, Dhrs1, Rgs11, Prelid3b, Ube2a, Klhl26,
Fam162a, Trmt5, Trmt6, Slc26a8, Slamf7, Usp48, L2hgdh, Jmjd8, Fbxo8, Uggt2, Rad54l, Usp16, Nab2, Epm2a, Retreg1, Ryr1, Cant1, Abhd2, Myo5b, C1ORF85, Smg5, Mlc1, Sf3a1, Nmb, C17ORF70,
Cfap68, Bbox1, Mfap3l, Bag2, Pcyt1b, C9ORF16, Lcmt1, Lrrc8a, Gfi1b, Crtc2, Pex5, Aox1, Parn, Cdyl2, Kcnv2, Tmem184b, Cask, Col19a1, Hpgds, Mcrs1, Cdc34, Cpsf3, Bcat2, Actn4, Ensa,
Rab22a, Pik3r4, Krt23, Guca1b, Bcl7c, Evi2b, Egr4, C16ORF92, Tmem205, Rnf40, Nuf2, Rnps1, Ikzf3, Mrpl32, Dnajb4, Lrrc57, Slc16a4, Cxcl16, Zdhhc13, Prkci, Trim24, Ears2, Mettl6, Plekha1, Otol1,
C3ORF38, Tex261, Arhgdia, Bckdk, Col4a2, Vps54, Myoz1, Klhl15, Txn1, Kin, Clptm1l, Myo1c, Riox2, Rnf167, Ptgr2, Dhrs7, Itgb1bp1, Adm, Rexo2, Gtf2h2, Crh, Rab3b, Ybx1, Rps12, 2510039O18Rik,
Cdca7, Rps13, Egln2, Bcorl1, Fam120a, Gcc2, Akr1b1, Cela1, Ccdc137, Fis1, Apoc2, Vps72, Cd8b1, Zfp42, Tm6sf1, Uso1, Rpn1, Ppox, Pan3, Mgarp, Crhr2, Eif4a3, Rabl2, Kash5, Sfrp2,
Mbtd1, Aldh18a1, Arf3, Slc25a22, Xrcc6, Top3b, Abhd16a, Gask1a, Dnajc16, Kcne2, Enox2, Anxa7, Hsd17b13, Cdo1, Larp1, Negr1, Csnk2b, Dhcr7, Mef2b, Peli3, Myh4, Ipo13, Rnf115, Ncoa2, Mep1a,
Tcta, Rcsd1, Hip1, Nuak1, C19ORF43, Abcd4, Mapre1, Ncstn, Osgin1, Nme3, Fdft1, Nlrp10, Galnt11, Cfap263, ZNF764, Rnf139, Saa1, Pla2g2c, Tbck, Ddah2, C1ORF116, Lig1, Rnpepl1, E2f3, Eloc
